Abnormality of dental eruption
Homo sapiens, DisGeNET, all sources

UMLS: C1859363
Class: Finding

Score 0.1 to 0.3 (10):
- BMP4 (bone morphogenetic protein 4)
- CDH1 (cadherin 1)
- DLG1 (discs large MAGUK scaffold protein 1)
- DLX4 (distal-less homeobox 4)
- IRF6 (interferon regulatory factor 6)
- MSX1 (msh homeobox 1)
- PTCH1 (patched 1)
- NECTIN1 (nectin cell adhesion molecule 1)
- TP63 (tumor protein p63)
- ARHGAP29 (Rho GTPase activating protein 29)
